Organism: Mus musculus
Source: Gene Ontology annotations
Aspect: biological process
Evidence codes: IDA direct assay; IEA electronic annotation; IGI genetic interaction; IMP mutant phenotype; ISO sequence orthology; ISS sequence or structural similarity

Genes annotated directly (15):
- Smad3 (SMAD family member 3): acts upstream of or within, IGI with Smad2 PMID:19679673
- Cited1 (Cbp/p300-interacting transactivator with Glu/Asp-rich carboxy-terminal domain 1): involved in, ISS; IEA; ISO
- Fndc4 (fibronectin type III domain containing 4): involved in, IEA
- Abcg2 (ATP binding cassette subfamily G member 2 (Junior blood group)): acts upstream of or within, IDA PMID:25122876
- Cd2ap (CD2-associated protein): acts upstream of or within, IMP PMID:15213232; IMP PMID:19679673
- Smad4 (SMAD family member 4): involved in, IEA; ISO
- Men1 (multiple endocrine neoplasia 1): involved in, ISO
- Edn1 (endothelin 1): involved in, IEA
- Rock2 (Rho-associated coiled-coil containing protein kinase 2): involved in, IGI with Rock1 (occurs in embryonic fibroblast; regulates protein kinase activity) PMID:28679962; ISO; IEA
- Runx3 (runt related transcription factor 3): involved in, ISS; IEA; ISO
- Zfhx3 (zinc finger homeobox 3): involved in, ISS; ISO
- Lrrc25 (leucine rich repeat containing 25): acts upstream of or within, IMP PMID:30340835
- Gdf10 (growth differentiation factor 10): involved in, IEA
- Smad2 (SMAD family member 2): acts upstream of or within, IGI with Smad3 PMID:19679673
- Rock1 (Rho-associated coiled-coil containing protein kinase 1): involved in, IGI with Rock2 (occurs in embryonic fibroblast; regulates protein kinase activity) PMID:28679962; ISO; IEA

Further genes annotated to more specific terms (157):
Abl1 Acta2 Actr3 Acvr1 Acvr1c Acvrl1 Adam9 Akr1c18 Amhr2 Ankrd1 Apaf1 Appl1 Appl2 Arap1 Arrb2 Atf3 Bambi Bmp2 Bmp8a Bmp8b Bmpr1a Bmpr1b Cav1 Ccl2 Ccn3
Ccr1 Cdh5 Cdkn2b Cited2 Cldn1 Cldn5 Col1a1 Col1a2 Col3a1 Col4a2 Creb1 Crk Crkl Cytl1 Dab2 Dbn1 Dcp1a Ddr2 Dlx1 Dnmt1 Dusp22 Eid2 Eng Epb41l5 Ero1a
Fbn1 Fermt2 Fos Foxh1 Fshb Fut8 Fyn Gcnt2 Gdf11 Gdnf Hipk2 Hpgd Hyal2 Igf1r Il13 Il13ra2 Isl1 Itgb5 Itgb6 Itgb8 Jun Kdm6a Kmt2a Lgals9 Lrp1
Lrrc32 Ltbp1 Ltbp3 Ltbp4 Map3k1 Map3k7 Mapk7 Mef2c Mir143 Mir145a Mir145b Mir155 Mir192 Mir21a Mstn Ndp Nfkbiz Nlk Nodal Nos3 Nr3c1 Pak2 Parp1 Pdcd5 Pde3a
Pdgfd Penk Pml Postn Ppargc1a Ppm1a Ptk2 Ptprk Pxn Rgcc Runx1 Scx Selenon Serpine1 Sfrp1 Sirt1 Skil Smad1 Smad5 Smad7 Smad9 Snrnp70 Sox5 Sox6 Sox9
Spi1 Src Star Stat3 Stk16 Tab1 Tgfb1 Tgfb2 Tgfb3 Tgfbr1 Tgfbr2 Tgfbr3 Tgfbr3l Tnrc6c Trp53 Usp15 Usp9x Wfikkn1 Wfikkn2 Wnt10a Wnt2 Wnt4 Wnt5a Wnt7a Wwox
Xcl1 Yes1 Zfp36l1 Zfp36l2 Zfyve9 Zmiz1 Zyx

GO term: response to transforming growth factor beta
Any process that results in a change in state or activity of a cell or an organism (in terms of movement, secretion, enzyme production, gene expression, etc.) as a result of a transforming growth factor beta stimulus.
Identifier: GO:0071559
Synonyms: response to TGF-beta stimulus; response to TGFbeta stimulus; response to transforming growth factor beta stimulus
Parent terms: is a response to growth factor
Child terms with annotated genes: cellular response to transforming growth factor beta stimulus (162)
